Disease: spinal muscular atrophy with lower extremity predominant 1
Species: Homo sapiens
Database: Rat Genome Database disease ontology annotations
Description: A spinal muscular atrophy with lower extremity predominance that has material basis in heterozygous mutation in the DYNC1H1 gene on chromosome 14q32.
Identifier: DOID:0070351
Synonyms: Kugelberg-Welander syndrome, autosomal dominant; lower extremity-predominant spinal muscular atrophy 1, autosomal dominant; proximal juvenile spinal muscular atrophy, autosomal dominant; SMA-LED; SMALED1; Spinal Muscular Atrophy, Childhood, Proximal, Autosomal Dominant
Parent terms: is a spinal muscular atrophy with lower extremity predominant
Evidence codes: IAGP association of genotype and phenotype

Genes annotated directly (1):
- DYNC1H1 (dynein cytoplasmic 1 heavy chain 1): IAGP from ClinVar; IAGP from OMIM; IAGP from ClinVar PMID:10862709; 8 more
